# TGIF1

Organism: Homo sapiens
Source: Harmonizome dataset MotifMap Predicted Transcription Factor Targets
Set type: transcription factor
Association: target gene-transcription factor associations predicted using known transcription factor binding site motifs
Measurement: association by computational motif search

TGFB-induced factor homeobox 1. The protein encoded by this gene is a member of the three-amino acid loop extension (TALE) superclass of atypical homeodomains. TALE homeobox proteins are highly conserved transcription regulators. This particular homeodomain binds to a previously characterized retinoid X receptor responsive element from the cellular retinol-binding protein II promoter. In addition to its role in inhibiting 9-cis-retinoic acid-dependent RXR alpha transcription activation of the retinoic acid responsive element, the protein is an active transcriptional co-repressor of SMAD2 and may participate in the transmission of nuclear signals during development and in the adult. Mutations in this gene are associated with holoprosencephaly type 4, which is a structural anomaly of the brain. Alternative splicing has been observed at this locus and multiple splice variants encoding distinct isoforms are described. [provided by RefSeq, Jul 2013] (NCBI Entrez Gene Database, 7050)

Genes (3):
UNC45B, MEIS2, ADAMTS14
